Organism: Drosophila melanogaster
Source: Gene Ontology annotations
Aspect: molecular function
Evidence codes: IDA direct assay; IPI physical interaction

Genes annotated directly (4):
- Sfmbt (Scm-related gene containing four mbt domains): enables, IDA PMID:16618800
- HP1c (Heterochromatin Protein 1c): enables, IDA PMID:18981478
- ADD1 (ADD domain-containing protein 1): enables, IPI with FB:FBgn0001199 PMID:24990964
- Pc (Polycomb): enables, IDA PMID:12408863

GO term: histone H3K9me2/3 reader activity
A histone reader that recognizes a histone H3 trimethylated at lysine 9. In some organisms, there is only H3K9me2, not H3K9me3, but this modification is recognized by homologous readers.
Identifier: GO:0062072
Parent terms: is a histone H3 reader activity
